# Sox5 (mouse)

Organism: Mus musculus
Source: Enrichr library TRANSFAC and JASPAR PWMs
Set type: genes with a predicted binding motif of a transcription factor near the promoter
Resource: http://jaspar.genereg.net/html/DOWNLOAD/

Genes (728):
1700008P02Rik, 1700019A02Rik, 1700049L16Rik, 2310057J18Rik, 2610528J11Rik, 4831426I19RIK, 4930417O13Rik, 4930426L09Rik, 4930515G01Rik, 4930526I15Rik, 4930579F01Rik, 5330413P13Rik, 9430060I03Rik, A230020J21Rik, Abca8b, Abcc12, Abcd4, Abo, Acads, Acadsb, Accs, Actc1, Actn1, Adam10, Adamtsl2,
Adgrb3, Adnp, Agbl4, Akap12, Aldh3a1, Aldh5a1, Alg2, Alox8, Alyref2, Ankrd55, Ano3, Antkmt, Apcdd1, Aqp8, Arhgap17, Arhgap24, Arhgap6, Arhgef5, Arhgef7, Arl1, Armh1, Ascl4, Asf1a, Asic5, Asnsd1,
Atg4b, Atp6v0a2, Atp6v1g2, Atxn1, Atxn7l3b, B3gat3, B3gnt3, Banf1, BC021891, BC030500, Bckdhb, Bcl11a, Bco2, Bhlhe23, Bicdl1, Bmper, Bmpr1b, Bod1l, Borcs7, Bpifa3, Bpifb9a, Bpifb9b, Brix1, Bsx, Btf3,
Btk, C9orf72, Ca1, Camk1d, Capsl, Caskin2, Casp8, Catspere2, Ccdc15, Ccdc18, Ccdc180, Ccdc92, Ccl28, Ccni, Ccr6, Cd200, Cd200r3, Cd209a, Cd209d, Cd226, Cd300ld, Cd59b, Cd74, Cd84, Cdc42se2,
Cdca5, Cdh6, Cebpz, Celf2, Cenps, Cep112, Cep63, Ces5a, Cfap44, Cfap45, Cfap52, Cga, Chic1, Chil4, Clk3, Clstn3, Clxn, Cmah, Cnih4, Cntfr, Cntn1, Coa6, Cog7, Cpn2, Crx,
Crygn, Csf1, Csn1s1, Csn3, Cst8, Ctag2, Ctla2b, Ctsf, Ctsll3, Ctsm, Cwc22, Cyp1a1, Cyp2c39, Cyp2c50, Cyp2c70, Cyp2d10, Cyp2e1, CYPT10, Cypt4, CYPT9, Cyria, Cysltr1, D130043K22Rik, Dcaf12l1, Dctd,
Ddrgk1, Defa-ps12, Dema1, Dhx16, Dhx29, Diaph2, Dmkn, Dpf3, Dubr, Dus1l, Dut, Echdc1, Edem1, Ehd4, Eif2ak1, Ell3, Elp2, Enpp6, Epb41l2, Epyc, Eral1, Extl1, Fads1, Fam193a, Fam20b,
Fam219b, Fam78a, Fam91a1, Fastkd3, Fbxo44, Fbxo8, Fbxw10, Fbxw21, Fcer1a, Fgf12, Fhl2, Fkbp2, Fli1, Foxg1, Foxred2, Fpr2, Frat2, Fundc2, Fuz, Fxn, Fzd10os, Gabrd, Gbp5, Gca, Gdap1,
Rgs16, Gdi1, Gdi2, Git2, Gjd2, Glcci1, Glipr1l2, Cycs, Gm10389, Gm10416, Gm10439, Gm11529, Gm12669, Gm14092, Gm15080, Gm15085, Gm1968, Gm1993, Gm3230, Gm4850, Gmpr, Gnb1l, Gpat4, Gpatch2, Gpd2,
Gpr12, Gpr141, Gpr39, Gstm7, Gtf2e1, Gtsf1, Guca1a, Gxylt1, H2-DMb2, H2ac1, H3c11, Hba-a1, Hba-a2, Hbb-bh2, Hbb-y, Hdac3, Hdac8, Hnrnpf, Hook1, Hoxa6, Hsd3b1, Hsp90aa1, Hspa4, Hycc2, Ifna14,
Ifnar2, Ifnl2, Ift22, Il12rb1, IL1F9, Ilkap, Impa1, Islr2, Itgax, Jade3, Jchain, Kat14, Kcmf1, Kcnmb4, Kcp, Kctd12b, Kdelr2, Kdm2a, Kdm5d, Kif18a, Kif3b, Kis2, Klhl1, Klhl25, Klhl29,
Klra17, Klra7, Klrd1, Klrh1, Kng2, Knop1, Krt15, Krtap27-1, Krtap31-2, Krtap4-13, Krtap4-20, Krtap4-21, Krtap4-8, Lamc1, Lamp5, Larp7, Lce1b, Lce6a, Letm2, Lhx6, Liat1, Lims1, Lipg, Lipt2, Loxl4,
Lrguk, Lrrc42, Lrrc4c, Lrrtm1, Ltf, Ly6k, Ly75, Lypla1, Lyrm1, Lysmd3, Mageb18, Mamdc4, Maml2, Marchf2, Mark4, Mbd3l1, Mcts1, Mdh1, Meis3, Mest, Mettl17, Mfsd6, Mgat4c, Micu2, Mier1,
Milr1, Mir15a, Mir188, Mir1895, Mir1898, Mir1942, Mir31, Mir877, Mirlet7f-2, Mmrn2, Mns1, Mogat1, Mon1b, Morn3, Mrgpra1, Mrpl32, Mrpl39, Mrps30, Msmo1, Mtcl3, Mterf2, Mthfd1, Mtx2, Mup14, Mup20,
Mup8, Myh2, Myl6, Mylip, Mylk4, Myoc, Mysm1, N28178, Nab1, Naip5, Naip7, Naxd, Neto1, Nfe2l1, Ngfr, Ngp, Nherf2, Nmnat3, Nnmt, Nod1, Nr2f2, Nras, Nsdhl, Nsmce3, Ntm,
Ntsr1, Nuak2, Nuf2, Oas1c, Odf2l, Olfm3, Olfm4, Olfr900, Oog3, Or10a2, Or10ag56, Or10d1, Or10z1, Or11g1, Or12d13, Or12d2, Or12e1, Or1b1, Or1e17, Or1e36-ps1, Or2ag1b, Or2ak6, Or2b6, Or2m12, Or2t49,
Or4a27, Or4c100, Or4c101, Or4c10b, Or4c112, Or4f62, Or4g16, Or4k41, Or4k50, Or4k51, Or4k77, Or4l1, Or4x11, Or51h5, Or52ab7, Or52e19, Or5ac17, Or5ac19, Or5an9, Or5b104, Or5b3, Or5bw2, Or5p64, Or5p73, Or6c3,
Or6c75, Or6k14, Or6s1, Or7a42, Or7g17, Or7g18, Or7g32, Or8b12b, Or8b42, Or8c11, Or8c16, Or8g28, Or8j3c, Orc1, Otc, Ott, Oxsm, P2ry1, Pabpc1, Pabpc6, Pacrg, Pak3, Palb2, Pard3b, Pawr,
Pcdha1, Pcdha3, Pcdhga8, Pcyt1a, Pdc, Pdcl, Pdcl2, Pde7a, Pdf, Peli1, Pfkm, Pggt1b, Pgr, Phb2, Phf21a, Pibf1, Pigh, Pip4k2a, Pkhd1, Pkp4, Pla1a, Plcb2, Pld4, Plekhg3, Pmaip1,
Pmvk, Poglut2, Polm, Rbp4, Pom121, Pou2f1, Ppef1, Pram1, Pramel22, Prex2, Prkch, Prkn, Prlh, Prok2, Prr13, Prr3, Prss22, Prss27, Prss35, Prss43, Psg-ps1, Psg29, Psmc2, Psmd7, Pten,
Ptk2b, Ptp4a3, Ptx4, Pus1, Pwp2, Pwwp4a, Qser1, Rab11a, Rab11fip5, Rab28, Rabif, Raet1b, Rai14, Rbm31y, Rbm33, Rc3h2, Reg2, Reg3b, Rev3l, Rfesd, Rfxank, Rgs18, Rgs9, Rheb, Rhebl1,
RHOX3B, Rhox3d-ps, Rhox3g, Rhox4c, Rhox4e, Rhox4f, Rhox4g, Rhox9, Rimbp3, Rims1, Rin3, Ripk2, Rn4.5s, Rnase6, Rnf103, Rnf8, Rora, Rph3al, Rpl21, Rpl22, Rpp14, Rprm, Rps27a, Rps6ka4, Rragd,
Rspo3, Rtcb, Rtl8a, Rtp1, Rundc3b, S100a1, Cabp1, Scamp1, Scand1, Scel, Scfd1, Scrn1, Sdc4, Sdha, Sdr16c6, Sema3e, Sema6a, Serac1, Serinc2, Serpina3h, Serpina6, Serpinb2, Serpinb6b, Serpinb9e, Serping1,
Setd3, Sft2d1rt, Sgsm1, Sh3bgrl, Skint11, Slc12a9, Slc16a6, Mup1, Slc25a21, Slc25a32, Slc30a3, Slc47a1, Slc6a9, Slfnlnc, Sltm, Smarca4, Smarca5, Smarce1, Smr2l, Snapc1, Snord116, Snord116l1, Snord116l2, Snord19, Snrpn,
Snupn, Snx33, Sox2, Spaca7, Speer1h, Spin4, Spock3, Spout1, Sprr1b, Sprr2a1, Sprr2a2, Sptan1, Mucl2, Srp54a, St3gal6, St7l, St8sia3, Stx3, Sult1c2, Sult2a7, Supt4a, Supt4b, Svs3a, Syt4, Taar7d,
Tada1, Tbc1d9b, Tbl3, Tcea1, Tcf21, Tekt1, Tepsin, Tex11, Tex15, Tfec, Thg1l, Thnsl2, Tmcc1, Tmem177, Tmem230, Tmem236, Tmem40, Tmem50b, Tmem87a, Tmem94, Tmod1, Tmx4, Tnfrsf10b, Tnn, Tnrc6b,
Togaram1, Top2b, Trappc8, Trhde, Trim72, Trp53bp2, Trub1, Tssk4, Ttc4, Ttc6, Ttc9, Tubg1, Txlng, Txnrd1, U46068, Uba1y, Ube2dnl2, Ube2frt, Ubox5, Ubr3, Ugt1a7c, Ugt2b35, Unc79, Urgcp, Usp26,
Usp49, V1rd18, V1rd19, Vamp7, Vma22, Vmn1r1, Vmn1r10, Vmn1r21, Vmn1r210, Vmn1r222, Vmn1r28, Vmn2r113, Vmn2r37, Vmn2r47, Vmn2r78, Vpreb3, Vps4b, Vxn, Wbp1, Wdr48, Wdr64, Whrn, Xylt2, Yipf2, Zc2hc1a,
Zfp113, Zfp143, Zfp182, Zfp202, Zfp385b, Zfp42, Zfp445, Zfp454, Zfp57, Zfp677, Zfp707, Zfp804a, Zfp81, Zfp810, Zfp85, Zfp866, Zfp870, Zfp934, Zfp935, Zfp97, Zfp997, Zgpat, Zik1, Zmpste24, Zmym3,
Zp3, Zscan21, Zyg11a
